Disease: Bardet-Biedl syndrome 4
Species: Homo sapiens
Database: GenCC gene-disease validity submissions
Identifier: MONDO:0014433

Genes (1):
- BBS4 (Bardet-Biedl syndrome 4): strong (autosomal recessive, Genomics England PanelApp); strong (autosomal recessive, Labcorp Genetics (formerly Invitae)) PMID:251008 PMID:1577705; definitive (autosomal recessive, G2P) PMID:11381270 PMID:12016587; strong (autosomal recessive, PanelApp Australia) PMID:11381270 PMID:12016587; 1 more
